GO term: protein targeting to vacuole
Species: Candida albicans SC5314
Database: Gene Ontology annotations
Description: The process of directing proteins towards the vacuole, usually using signals contained within the protein.
Identifier: GO:0006623
Synonyms: protein vacuolar targeting; protein-vacuolar targeting; protein-vacuole targeting; vacuolar protein sorting
Parent terms: is a protein targeting; is a intracellular protein transport; is a vacuolar transport; is a protein localization to vacuole; is a establishment of protein localization to vacuole
Child terms with annotated genes: cytoplasm to vacuole targeting by the Cvt pathway (3); cytoplasm to vacuole targeting by the NVT pathway (5)
Aspect: biological process
Evidence codes: IBA biological aspect of ancestor; IEA electronic annotation; IGI genetic interaction; IMP mutant phenotype; ISS sequence or structural similarity

Genes annotated directly (13):
- YPT52 (Rab family GTPase): acts upstream of or within, IGI with CGD:CAL0005648, CGD:CAL0000352 PMID:23709183; IMP PMID:23709183
- SNF7 (ESCRT-III subunit protein): acts upstream of or within, IMP PMID:18974864; ISS PMID:15371534
- VPS41 (Vps41p): acts upstream of or within, IEA
- VPS21 (Rab family GTPase): acts upstream of or within, IGI with CGD:CAL0005648, CGD:CAL0003771 PMID:23709183 | involved in, IBA
- VPS28 (ESCRT-I subunit protein): acts upstream of or within, ISS PMID:15371534
- VPS1 (dynamin-like GTPase): acts upstream of or within, IGI with SGD:S000001709 PMID:18296085; IMP PMID:18296085
- VPS2 (ESCRT-III subunit protein): acts upstream of or within, ISS PMID:15371534
- VPS23 (ubiquitin-binding ESCRT-I subunit protein): acts upstream of or within, ISS PMID:15371534
- VPS36 (ESCRT-II subunit protein): acts upstream of or within, IMP PMID:18974864; ISS PMID:15371534
- VPS4 (AAA family ATPase): acts upstream of or within, IMP PMID:17506830
- YPT53 (Rab family GTPase): acts upstream of or within, IGI with CGD:CAL0003771, CGD:CAL0000352 PMID:23709183
- BRO1 (Bro1p): acts upstream of or within, ISS PMID:15371534
- VPS24 (ESCRT-III subunit protein): acts upstream of or within, ISS PMID:15371534

Genes annotated directly: involved in, IBA (7):
- APL5 (Apl5p)
- CAALFM_C700790WA (uncharacterized protein)
- CAALFM_CR03960CA (uncharacterized protein)
- MON2 (Mon2p)
- PEP1 (type I sorting receptor)
- VPS15 (ubiquitin-binding serine/threonine protein kinase)
- VPS27 (ESCRT-0 subunit protein)

Further genes annotated to more specific terms (7):
- ATG9 (autophagy protein)
- APE2 (metallo-aminopeptidase)
- CAALFM_C206620WA (Golgi transport complex subunit)
- SEC34 (Golgi transport complex subunit)
- UBC13
- LKH1 (bifunctional aminopeptidase/epoxide hydrolase)
- RSP5 (NEDD4 family E3 ubiquitin-protein ligase)
